microRNA set: glucosylceramide catabolic process (GO:0006680)
Species: Homo sapiens
Database: miEAA, GO Annotations indirect mature

microRNAs (52):
- hsa-miR-6750-5p
- hsa-miR-1302
- hsa-miR-4648
- hsa-miR-6780b-5p
- hsa-miR-1266-5p
- hsa-miR-6768-3p
- hsa-miR-1286
- hsa-miR-6758-5p
- hsa-miR-296-3p
- hsa-miR-552-3p
- hsa-miR-125a-3p
- hsa-miR-576-5p
- hsa-miR-24-3p
- hsa-miR-4257
- hsa-miR-3915
- hsa-miR-4284
- hsa-miR-6891-5p
- hsa-miR-1236-3p
- hsa-miR-4518
- hsa-miR-873-5p
- hsa-miR-8062
- hsa-miR-6822-5p
- hsa-miR-6733-3p
- hsa-miR-4271
- hsa-miR-6847-5p
- hsa-miR-3173-3p
- hsa-miR-4298
- hsa-miR-6811-5p
- hsa-miR-4747-5p
- hsa-miR-191-5p
- hsa-miR-4725-3p
- hsa-miR-3934-3p
- hsa-miR-4533
- hsa-miR-3928-3p
- hsa-miR-216a-3p
- hsa-miR-4710
- hsa-miR-6823-5p
- hsa-miR-455-3p
- hsa-miR-6511b-5p
- hsa-miR-4755-3p
- hsa-miR-4753-5p
- hsa-miR-4735-5p
- hsa-miR-128-3p
- hsa-miR-2355-3p
- hsa-miR-676-3p
- hsa-miR-6783-5p
- hsa-miR-5196-5p
- hsa-miR-3681-3p
- hsa-miR-4795-5p
- hsa-miR-5692a
- hsa-miR-766-5p
- hsa-miR-4722-5p
